dermatan sulfate biosynthesis (late stages)
Mus musculus, MouseCyc, ConsensusPathDB

Genes (1):
- Dse (dermatan sulfate epimerase)
